microRNA set: CUGUGAU
Species: Homo sapiens
Database: miEAA, miRBase Seed family mature

microRNAs (1):
- hsa-miR-4679
